# Urethral cancer

Organism: Homo sapiens
Source: Enrichr library Rare Diseases AutoRIF Gene Lists
Set type: genes associated with a disease
Resource: https://amp.pharm.mssm.edu/geneshot/

Genes (103):
ALK, ASL, BAX, TG, TERT, MYC, MCC, GP5, KRAS, AMH, WT1, TGFB1, KIT, CEACAM5, HPD, MDM2, PTEN, CA2, FOXP3, ARC, CFP, PREP, GSTP1, NKX3-1, ETV1,
BCR, STRADA, SMAD4, ERG, CD68, CDX2, BAD, REN, MUC2, POMC, DKC1, CD4, ATM, AGA, MOS, MCU, CAD, SRI, CIC, POLE, KY, TMPRSS2, NMS, ERAS, CKAP4,
CASP3, COIL, GK, NODAL, MALL, ALPP, AFP, HP, SRY, MARCO, TLE5, POR, SHH, LPP, C2, BID, BRAF, GATA3, HGF, CD34, PDCD1, KRT7, AMACR, ITCH, GAL,
INHA, ADRA2A, PTS, VIP, PVR, LIF, MSH6, PAX8, MKI67, UBC, PSAP, SCT, TP53, MAK, ERBB2, TCAP, C3, KRT20, TRPV2, TRAC, RHO, EGFR, FRY, IDE, TNF,
TP63, GAN, PIP
